# FEV (FEV transcription factor, ETS family member)

Organism: Homo sapiens
Source: ChEA3 tissue library, circulatory
Content: genes co-expressed with the factor in samples of this tissue

Co-expressed genes (300):
SLC25A25, TRPM1, ENPP7P3, RP1-13D10.2, LGALS7, KB-1125A3.10, HEPACAM2, SMIM23, RP5-1055C14.6, RP11-56L13.6, NHLH1, ACR, TRIM25, MAJIN, HSF5, RP4-641G12.3, EVPLL, FGFR3P1, LRIT3, TRMT112P3, SNRPGP19, RP11-345I18.6, RP11-15E18.3, RPS20P23, SPMIP4,
OR7E115P, AC004006.2, OOSP1, RP11-707E21.1, UNC5CL, AC017079.3, HLX, FBXO39, RIPOR1, CLCN6, SYCE2, OR52M1, RP11-986E7.2, CMPK2, CDC42EP1, OR10J8P, MIA-RAB4B, SLC8A2, AKR1B1P6, ATXN1L, BNIP5, RSAD2, GABRR2, HERC6, RP11-456N14.6,
RP11-455B2.9, IFNA20P, MYD88, TECTA, SMTNL1, RP11-84O12.3, TEKT1, AC008746.9, VWA3A, IFIT3, MX1, RP11-46I8.4, SQSTM1, MC5R, OR2K2, AC000095.9, SRMS, CHCT1, CEACAM20, NPBWR1, IFIT1, OASL, XKR7, USP18, SAP130,
CYP1A1, DASS-161H22.6, SP110, RP11-670E13.3, RIGI, SLC5A11, SLC25A28, RP11-104H15.12, IFI6, VDAC3P1, IFI16, OAS3, SNAPC1, IFIH1, RP11-666A1.4, FUT7, ABCB11, OR10J7P, CLEC9A, USP36, HELZ2, RP11-476C8.2, CSRNP1, RP11-241K18.2, ERN1,
HSD3BP3, ERVW-2, ISG15, HERC5, RP11-113K21.3, DSTNP5, CETP, CALHM4, GPR119, TRIM14, IFIT5, RP11-467L13.4, DCLRE1CP1, ZCCHC2, OR10J3, HSD3B2, AVPR2, REM2, SH2D4B, PTBP1, OAS2, TDRD7, EPSTI1, RP11-108F13.2, MX2,
NRROS, GJB5, C16orf78, OLFM5P, GH1, MTND2P4, OAS1, SLC9A3P2, RP11-177C12.1, RTP4, NXF1, ZBTB49, TMIE, FAM194C, PATL1, RRH, MIPEPP3, SRP68, CCNB3, FBRS, DHX58, BRPF3, IRF7, TRAV8-4, EPHA8,
LARP7P3, DDX60L, ATP2B3, PNPT1, GOLT1A, VSX2, GJB4, PRDM4, RP11-367H5.8, AKAP3, MTND1P2, LY6G6C, ETV7, CRTC2, ADAR, PRSS3P4, SLC35G2, RP4-592A1.4, RP11-64C12.9, DUSP5, DRC1, SLC5A4, IFIT2, DTX3L, NLGN3,
ATE1OSP, ULK4P3, SHISA5, RP11-864J10.2, STK25P1, WBP1LP11, CH507-152C13.3, ODAD2, GAL3ST1, PLD6, BRD2, SHFL, PTPN23, NLRP9, SRMP1, ZRSR2P1, NEURL3, SLC15A3, CPSF7, OACYLP, IL4I1, FAM24B, RP11-652G5.1, LL22NC03-80A10.11, MTND5P11,
PRPS1P2, ACIN1, RP11-386I14.2, ZC3H3, BNIP3P11, IFITM1, CTB-31N19.2, UBE2J1, UBQLNL, HSD17B3, RP1-192P9.1, RPL38P1, RP13-685P2.8, PRKD2, DDX60, CSRNP2, LA16C-60G3.7, HPX, CMTR1, PTPRN2, GNAT1, PML, CD207, SF1, HBEGF,
MPL, CHRFAM7A, C16orf96, KDM4D, TRIM26, EGFL7, PARP12, RNF148, TREHP1, RP11-1277A3.2, RP11-107G24.3, TAP2, FUNDC2P4, ZNF385A, RP1-140K8.3, TMEM39B, SOX7, OR9I2P, PRDM10, RP11-136I13.2, PARP9, AC255361.1, PPIAP28, RP11-727A23.8, RP11-146E23.2,
PYY, CTRB1, PPP1R15A, CXADRP1, ATF4, HMGN2P22, SP6, SCRN1, PARP10, BAZ2A, CLCN1, RP11-88I21.1, GRIK4, FOXA3, NUP214, AMH, SUPT6H, KDR, CHRNB3, EPHA2, MSRA, PSMB8, MTND4P31, ABCC2, PLPBP,
SLC12A7, KLRG2, LAP3, RPS26P5, OR52K1, UBQLN4, GPR75, FAM117A, OR5F1, SPNS2, ARL9, AC108938.3, ATP6V1G2-DDX39B, KRTAP5-9, CTRB2, SAMD9, RP11-694I15.7, ARSD, REPIN1, SLC9A8, IGLVI-63, OR51H1, SPACA1, OVGP1, BPIFB3
